Organism: Homo sapiens
Source: Harmonizome dataset GeneRIF Biological Term Annotations
Set type: biological term
Association: gene-biological term associations from literature-supported statements describing functions of genes
Measurement: association by literature curation

Genes (92):
- ADIPOQ (adiponectin, C1Q and collagen domain containing)
- AGER (advanced glycosylation end-product specific receptor)
- AKT1 (AKT serine/threonine kinase 1)
- APOA1 (apolipoprotein A1)
- APOE (apolipoprotein E)
- BACE2 (beta-secretase 2)
- BIRC5 (baculoviral IAP repeat containing 5)
- BIRC7 (baculoviral IAP repeat containing 7)
- CBFB (core-binding factor subunit beta)
- CFL1 (cofilin 1)
- CKB (creatine kinase B)
- CKM (creatine kinase, M-type)
- CLCA1 (chloride channel accessory 1)
- COMP (cartilage oligomeric matrix protein)
- CRP (C-reactive protein)
- CXCL8 (C-X-C motif chemokine ligand 8)
- DRD2 (dopamine receptor D2)
- DYSF (dysferlin)
- ENTPD1 (ectonucleoside triphosphate diphosphohydrolase 1)
- EPAS1 (endothelial PAS domain protein 1)
- EPHA3 (EPH receptor A3)
- ERBB2 (erb-b2 receptor tyrosine kinase 2)
- ERBB3 (erb-b2 receptor tyrosine kinase 3)
- GAL (galanin and GMAP prepropeptide)
- GALR2 (galanin receptor 2)
- GIP (gastric inhibitory polypeptide)
- GP2 (glycoprotein 2)
- GSTCD (glutathione S-transferase C-terminal domain containing)
- HIF1A (hypoxia inducible factor 1 subunit alpha)
- HMGB1 (high mobility group box 1)
- HPSE (heparanase)
- HSPA4 (heat shock protein family A (Hsp70) member 4)
- HTR4 (5-hydroxytryptamine receptor 4)
- IAPP (islet amyloid polypeptide)
- IGHG1 (immunoglobulin heavy constant gamma 1 (G1m marker))
- IGKC (immunoglobulin kappa constant)
- IL10 (interleukin 10)
- IL6 (interleukin 6)
- INS (insulin)
- KCNC4 (potassium voltage-gated channel subfamily C member 4)
- KL (klotho)
- KLRK1 (killer cell lectin like receptor K1)
- KRAS (KRas proto-oncogene, GTPase)
- LCN2 (lipocalin 2)
- LEP (leptin)
- MC4R (melanocortin 4 receptor)
- MEN1 (menin 1)
- MET (MET proto-oncogene, receptor tyrosine kinase)
- MIR21 (microRNA 21)
- MIR423 (microRNA 423)
- MIRLET7A3 (microRNA let-7a-3)
- MLYCD (malonyl-CoA decarboxylase)
- MTOR (mechanistic target of rapamycin kinase)
- NFE2L2 (NFE2 like bZIP transcription factor 2)
- NFKB1 (nuclear factor kappa B subunit 1)
- NOD2 (nucleotide binding oligomerization domain containing 2)
- NPPB (natriuretic peptide B)
- NRG1 (neuregulin 1)
- P2RY12 (purinergic receptor P2Y12)
- PEBP1 (phosphatidylethanolamine binding protein 1)
- PKP2 (plakophilin 2)
- PRND (prion like protein doppel)
- PRNP (prion protein (Kanno blood group))
- PTGS2 (prostaglandin-endoperoxide synthase 2)
- RAC1 (Rac family small GTPase 1)
- RAI1 (retinoic acid induced 1)
- RETN (resistin)
- RHBDD3 (rhomboid domain containing 3)
- SELENOP (selenoprotein P)
- SHBG (sex hormone binding globulin)
- SLC30A8 (solute carrier family 30 member 8)
- SNCA (synuclein alpha)
- SORT1 (sortilin 1)
- SPP1 (secreted phosphoprotein 1)
- TACR1 (tachykinin receptor 1)
- TFF2 (trefoil factor 2)
- TGFBI (transforming growth factor beta induced)
- THSD4 (thrombospondin type 1 domain containing 4)
- TLR3 (toll like receptor 3)
- TNF (tumor necrosis factor)
- TNFSF10 (TNF superfamily member 10)
- TNS1 (tensin 1)
- TP53 (tumor protein p53)
- TRPV1 (transient receptor potential cation channel subfamily V member 1)
- TRPV2 (transient receptor potential cation channel subfamily V member 2)
- TTK (TTK protein kinase)
- VHL (von Hippel-Lindau tumor suppressor)
- WT1 (WT1 transcription factor)
- XAGE1B (X antigen family member 1B)
- YWHAZ (tyrosine 3-monooxygenase/tryptophan 5-monooxygenase activation protein zeta)
- YY1 (YY1 transcription factor)
- ZNF804A (zinc finger protein 804A)

Set: interventions
